mitogenic
Homo sapiens, Harmonizome dataset GeneRIF Biological Term Annotations

Set type: biological term
Association: gene-biological term associations from literature-supported statements describing functions of genes
Measurement: association by literature curation

Genes (180):
ABL1, AGT, AKR1B10, AKR1E2, ALK, ANGPTL6, APOE, ARRB1, ATM, BCAR3, BDKRB2, BECN1, BRAF, BRD2, BTG2, CACNA1H, CAV1, CCL20, CCN5, CCND1, CCND3, CD28, CD40LG, CD9, CDK2,
CDKN1A, CDKN1B, CEL, CHRNA7, CHUK, CSNK1A1, CSNK2A1, CSNK2A2, CTSD, CXCL8, CXCR3, DGKA, EGF, EGFR, EGR1, ELANE, EPCAM, EPS15, ERRFI1, F2, F2R, FGF1, FGF10, FGF2, FOS,
FYN, GAB1, GHRH, GHRHR, GHRL, GLB1, GLI1, GNA11, GPC1, GPC3, GRAP2, GRB2, GRP, GRPR, HARS1, HDAC2, HGF, HSPD1, IGF1, IGF2, IGFBP2, IGFBP6, IL11, IL15, IL15RA,
IL17A, IL19, IL1B, IL2, IL27, IL2RA, IL6, IL6ST, INHBA, INS, INSR, ITK, JUN, KAT2B, KAT5, KDR, KLF4, KLF6, LACRT, LEAP2, LEP, LRP6, MAPK1, MAPK3, MAPKAPK3,
MAT2A, MDM4, MET, MIR198, MMP11, MMP2, MTOR, MUC4, NBN, NDRG4, NEU1, NFKB1, NGF, NPY, OXT, P2RY1, PCDH8, PDGFA, PDGFB, PDGFRB, PDZD2, PLA2G4A, PLAU, PLCG1, PLSCR1,
PPBP, PRKCA, PRKCQ, PRKCZ, PRKD1, PTBP3, PTGER4, PTGIR, PTGS2, PTK2, PTN, PTPN1, PTPN11, PTTG1, RAC1, RAF1, RB1, REG1A, REG3A, RELA, RET, RPTOR, RXRA, S100P, SAA1,
SERPINB2, SHC1, SIRPA, SIRPB2, SMPD3, SOX9, SPART, SPRY1, SRC, STAT1, STAT3, STK3, TEK, TERT, TFF2, TLR2, TLR4, TNF, TNFSF10, TNK2, TOB2, TOM1L1, TP53, TPSAB1, TRPC4,
TSG101, TXN, UTS2, VEGFA, VHL
